Gene list: Chronic Congestive Heart Failure
Species: Homo sapiens
Database: Harmonizome dataset DisGeNET Gene-Disease Associations
Link: https://www.disgenet.org/browser/0/1/0/C0264722
Set type: disease
Association: gene-disease associations curated from genetic association studies
Measurement: genetic association by data aggregation from genome-wide association and other genetic association studies

Genes (10):
- ACTG1 (actin gamma 1)
- ACTG2 (actin gamma 2, smooth muscle)
- ACTBL2 (actin beta like 2)
- SERPINA3 (serpin family A member 3)
- ACE (angiotensin I converting enzyme)
- POTEM (POTE ankyrin domain family member M)
- HESX1 (HESX homeobox 1)
- FHL5 (four and a half LIM domains 5)
- ACOT7 (acyl-CoA thioesterase 7)
- NPPA (natriuretic peptide A)
